Milk Allergy
Homo sapiens, Harmonizome dataset DisGeNET Gene-Phenotype Associations

Link: https://www.disgenet.org/browser/0/1/0/C0079840
Set type: phenotype
Association: gene-phenotype associations curated from genetic association studies
Measurement: genetic association by data aggregation from genome-wide association and other genetic association studies

Genes (7):
IL22 IL2RA IL9 ISG20 LALBA LOC102723971 RNASE3
